GO term: inositol-2,4,5,6-tetrakisphosphate 5-phosphatase activity
Species: Schizosaccharomyces pombe
Database: Gene Ontology annotations
Description: Catalysis of the reaction: 1D-myo-inositol 2,4,5,6-tetrakisphosphate + H2O = 1D-myo-inositol 2,4,6-trisphosphate + phosphate.
Identifier: GO:1990650
Parent terms: is a inositol tetrakisphosphate phosphatase activity
Aspect: molecular function
Evidence codes: IDA direct assay

Genes annotated directly (1):
- syj1 (inositol-1,4,5-trisphosphate 5-phosphatase 1): enables, IDA PMID:15316017
